intestinal iron absorption
Bos taurus, Gene Ontology annotations

A process in which iron is taken up from the contents of the intestine.

Identifier: GO:0160179
Parent terms: is a intestinal absorption
Aspect: biological process
Evidence codes: IEA electronic annotation

Genes annotated directly (1):
- HEPH (hephaestin): involved in, IEA
